Lake Victoria marburgvirus - Angola2005 VP35 (gene: VP35)
Homo sapiens, Enrichr library Virus-Host PPI P-HIPSTer 2020

Set type: human proteins that interact, or are predicted to interact, with a virus or viral protein
Resource: http://phipster.org/

Genes (16):
- AP2A1 (adaptor related protein complex 2 subunit alpha 1)
- BRCA1 (BRCA1 DNA repair associated)
- CTNNB1 (catenin beta 1)
- EP300 (EP300 lysine acetyltransferase)
- ESR1 (estrogen receptor 1)
- GRB2 (growth factor receptor bound protein 2)
- SFN (stratifin)
- SRC (SRC proto-oncogene, non-receptor tyrosine kinase)
- STAT1 (signal transducer and activator of transcription 1)
- STAT3 (signal transducer and activator of transcription 3)
- YWHAB (tyrosine 3-monooxygenase/tryptophan 5-monooxygenase activation protein beta)
- YWHAE (tyrosine 3-monooxygenase/tryptophan 5-monooxygenase activation protein epsilon)
- YWHAG (tyrosine 3-monooxygenase/tryptophan 5-monooxygenase activation protein gamma)
- YWHAH (tyrosine 3-monooxygenase/tryptophan 5-monooxygenase activation protein eta)
- YWHAQ (tyrosine 3-monooxygenase/tryptophan 5-monooxygenase activation protein theta)
- YWHAZ (tyrosine 3-monooxygenase/tryptophan 5-monooxygenase activation protein zeta)
